# regulation of receptor binding

Organism: Homo sapiens
Source: miEAA, miRPathDB GO Biological process mature

microRNAs (2):
hsa-miR-206, hsa-miR-9-5p
